# 5' overhang single-stranded DNA endonuclease activity

Organism: Nakaseomyces glabratus CBS 138
Source: Gene Ontology annotations
Aspect: molecular function
Evidence codes: IEA electronic annotation

Catalysis of the hydrolysis of ester linkages within 5' overhang single-stranded deoxyribonucleic acid by creating internal breaks.

Genes annotated directly (1):
- CAGL0I02222g: enables, IEA

Identifier: GO:1990601
Synonyms: 5' overhang single-stranded DNA endodeoxyribonuclease activity
Parent terms: is a single-stranded DNA endonuclease activity
